GO term: tRNA (cytidine-N5)-methyltransferase activity
Species: Candida albicans SC5314
Database: Gene Ontology annotations
Description: Catalysis of the reaction: a cytidine in tRNA + S-adenosyl-L-methionine = a 5-methylcytidine in tRNA + S-adenosyl-L-homocysteine + H+. This modification can occur on several residues, including cytidine(34), cytidine(40), cytidine(48), and cytidine(49).
Identifier: GO:0016428
Synonyms: tRNA (cytidine-5-)-methyltransferase activity; tRNA (cytosine-5-)-methyltransferase activity
Parent terms: is a tRNA (cytidine) methyltransferase activity
Aspect: molecular function
Evidence codes: IBA biological aspect of ancestor

Genes annotated directly (1):
- CAALFM_CR04300WA (tRNA (cytosine-5-)-methyltransferase): enables, IBA
